Transcription factor: ZNF571 (zinc finger protein 571)
Species: Homo sapiens
Database: ChEA3 tissue library, cervix
Content: genes co-expressed with the factor in samples of this tissue

Co-expressed genes (300):
HLA-L, CCDC148, NBPF3, GTF2IP7, AC006116.20, POLR1HASP, ZNF773, GPR162, SPDYE1, SCG3, RP11-834C11.7, PA2G4P4, SPDYE6, IGFL4, MOSMO, APOA1, HAPSTR1, PLN, SPDYE5, SHISAL2A, GJA9, RP5-1021I20.4, ZC3H10, GSTM2, SLC5A1,
GLYATL1, RP5-1063M23.3, AC007326.1, STX17, ZNF19, NPPA, CYP4A11, SMAD1, CARINH, RP11-477J21.2, TACR2, SLURP1, PLGLB1, GUCY1A1, SUGT1, FUT4, HEATR4, RP11-157L3.6, RP11-353N4.5, NOTCH2NLA, RPL7L1P1, GOLGA2P11, BEAN1, FAM231D, OVCH2,
PCBP3, CDC14A, ANKRD20A5P, PTPRQ, IL9R, NBPF1, ZBTB16, TRIM17, ALG1L2, DNM1P51, ANKRD6, LRRC37BP1, RPL23AP1, SEPTIN7P6, FAM153B, BPIFB9P, TPTEP1, MYOM3, ST13P10, RP11-1277A3.2, ZNF649, HLA-J, RHEX, SETMAR, HMBOX1,
ENPP7P4, ENO4, RP11-504P24.3, RP5-1173I20.1, ANKRD18CP, NBPF12, TULP4, CHRNB2, RP11-15H20.8, SLC25A51, RP11-23J18.1, IGSF5, CIBAR1, ZNF337, CFTR, SLC71A3P, MTERF1, ZNF549, ZNF805, XX-CR54.1, RP11-346J10.2, RP11-255H23.2, RP11-755J8.1, CSNK1G1, AC092835.2,
ZBTB32, CTTNBP2NL, RP11-50E11.2, TTC6, ADRB3, RPL23AP34, NKD1, PARGP1, RP1-228P16.7, MUC12, TUNAR, ZC3H6, TPTE2P6, RP11-226E21.4, SRP54-AS1, ACKR5, XKR5, OSTN, AL135791.1, ZNF586, TF, ZNF211, PARG, CCL27, RP1,
RP1-283E3.4, RP4-631H13.6, SUGT1P3, KIAA1614, HNRNPCP7, KCNJ13, HNRNPA1P14, RP11-495P10.10, FRMPD2, FAM184A, NKAPP1, AC068279.3, SMIM35, RP11-119D9.4, RP11-1305N21.3, DASS-23B5.1, WNT2B, CGNL1, FPGT-TNNI3K, TIRAP, UPP2, MYOT, CSPG4P11, RP11-848P1.9, FAM25G,
MRPS31P4, GUSBP2, C1QTNF9, GASK1A, ABO, ZC3H12B, OGFRL1, CIDEC, ZNF462, RP11-113D6.10, ZNF322, ULK4P2, INCA1, BP-2189O9.2, NUTM2B, RP11-381O7.3, VMA12, GPAA1P2, MISFA, MLYCD, EIF4ENIF1, ETNK2, RP11-77K12.5, ZNF611, PDZK1P1,
CASP8AP2, P2RY1, MRPS6P2, XX-FW81066F1.2, NFATC3, GRM5, MYO1H, TAC4, RP11-364L4.1, RP11-568K15.1, TFF3, RP11-84A14.6, RP11-458D21.5, RP11-551L14.4, THBS3, HMCN2, OR7E47P, FAM91A1, PDPK1, TRPV2, SYNJ2BP, DNAJB13, AMZ1, PCBP2P1, INSL6,
ZNF518A, ERMAP, NPIPA8, ACYP2, SLC5A8, DMBT1, RP11-848G14.2, FGF11, CREB1, HMGB1P21, TAOK1, CSNK2A3, BLID, SPTLC1P1, BMS1P2, IMPA1P1, PDXDC2P, SAA2, CCDC150P1, BP-2171C21.2, FAM135B, DCDC1, RTL1, FAM86HP, NUDT3,
TUBA3D, ZFP92, PTPRVP, GHRL, MBL1P, ENDOU, PKD1L3, FBXL13, RP13-726E6.2, TREH, RP11-686G8.1, NLRP3P1, HCG27, PFN1P10, AC097374.2, RPS21P4, SAA1, MAGI2, RP11-15B24.5, RP11-6B6.3, CCDC196, ZNF550, HOXB2, WEE2, YTHDF3,
HNRNPA1P76, PRIM2, R3HDML, RP11-69H7.2, LINC00680, PLA2G4E, RP11-27I1.4, FXYD2, AC012501.3, TEX21P, ADIPOQ, SPOPL, FLG, RP11-1223D19.2, FMO2, CTB-20D2.1, CAPN3, RP11-697N18.3, HCG9P5, RP11-98L12.2, PHF24, RP11-100G15.12, RP11-454P7.3, RFX4, UGT2B7,
UBE2L2, EEF1DP7, SEPTIN14P19, RBBP4P2, HERC2P4, R3HDM2, RP1-152L7.5, RP11-274B21.13, AKAP17BP, PABPC1P4, PRSS3, RPSAP41, TPTE2P1, ENPP7P1, RP11-402P6.9, RP11-166N6.3, VSTM2A, ANKRD20A17P, USP6NL, AC098826.5, KCNJ10, TMC3, SATB2, STRIP1, GJB4
